Organism: Caenorhabditis elegans
Source: WormBase phenotype annotations

Genes whose perturbation gives this phenotype (1):
- vab-8 (Kinesin-like protein vab-8): (allele) WB:WBVar00143682

Phenotype: posterior pale
Animals have decreased accumulation or expression of biochromes or any other substances that causes increased translucency of the posterior body axis compared to control.
Identifier: WBPhenotype:0000787
Parent terms: is a posterior pigmentation variant; is a pale
